Organism: Homo sapiens
Source: Enrichr library Rummagene signatures
Set type: gene sets mined from supplementary tables of open-access papers
Resource: https://rummagene.com/

Labelled down (79):
- ABCG2 (ATP binding cassette subfamily G member 2 (JR blood group))
- ACVR1 (activin A receptor type 1)
- ACYP1 (acylphosphatase 1)
- ADSL (adenylosuccinate lyase)
- AKR1B1 (aldo-keto reductase family 1 member B)
- APOE (apolipoprotein E)
- APP (amyloid beta precursor protein)
- ARPC1B (actin related protein 2/3 complex subunit 1B)
- ATP6V1G1 (ATPase H+ transporting V1 subunit G1)
- BIRC3 (baculoviral IAP repeat containing 3)
- BLM (BLM RecQ like helicase)
- BMPR1B (bone morphogenetic protein receptor type 1B)
- CA3 (carbonic anhydrase 3)
- CAV1 (caveolin 1)
- CD34 (CD34 molecule)
- CDH5 (cadherin 5)
- CDK2 (cyclin dependent kinase 2)
- CHST14 (carbohydrate sulfotransferase 14)
- CHST15 (carbohydrate sulfotransferase 15)
- CKS1B (CDC28 protein kinase regulatory subunit 1B)
- COL11A1 (collagen type XI alpha 1 chain)
- CPE (carboxypeptidase E)
- CUL7 (cullin 7)
- CXCL12 (C-X-C motif chemokine ligand 12)
- CYBA (cytochrome b-245 alpha chain)
- CYP39A1 (cytochrome P450 family 39 subfamily A member 1)
- DCN (decorin)
- E2F1 (E2F transcription factor 1)
- EGF (epidermal growth factor)
- EIF4E2 (eukaryotic translation initiation factor 4E family member 2)
- EP300 (EP300 lysine acetyltransferase)
- FGD1 (FYVE, RhoGEF and PH domain containing 1)
- GUSB (glucuronidase beta)
- H2AZ1 (H2A.Z variant histone 1)
- HERC2 (HECT and RLD domain containing E3 ubiquitin protein ligase 2)
- HLA-DRA (major histocompatibility complex, class II, DR alpha)
- HSP90B1 (heat shock protein 90 beta family member 1)
- HSP90B2P (heat shock protein 90 beta family member 2, pseudogene)
- IFNGR1 (interferon gamma receptor 1)
- MAGED1 (MAGE family member D1)
- MAGI3 (membrane associated guanylate kinase, WW and PDZ domain containing 3)
- MCM4 (minichromosome maintenance complex component 4)
- MEF2C (myocyte enhancer factor 2C)
- MGAT1 (alpha-1,3-mannosyl-glycoprotein 2-beta-N-acetylglucosaminyltransferase)
- MMP14 (matrix metallopeptidase 14)
- MMP2 (matrix metallopeptidase 2)
- NDST2 (N-deacetylase and N-sulfotransferase 2)
- NEO1 (neogenin 1)
- NME1-NME2 (NME1-NME2 readthrough)
- NME2 (NME/NM23 nucleoside diphosphate kinase 2)
- NME2P1 (NME2 pseudogene 1)
- NR3C1 (nuclear receptor subfamily 3 group C member 1)
- PGM3 (phosphoglucomutase 3)
- POLR1D (RNA polymerase I and III subunit D)
- PSME2 (proteasome activator subunit 2)
- PTGS1 (prostaglandin-endoperoxide synthase 1)
- PTH1R (parathyroid hormone 1 receptor)
- RAB13 (RAB13, member RAS oncogene family)
- RAD23B (RAD23 nucleotide excision repair protein B)
- RAMP2 (receptor activity modifying protein 2)
- RPL14 (ribosomal protein L14)
- RPL22 (ribosomal protein L22)
- RPLP0 (ribosomal protein lateral stalk subunit P0)
- RPLP0P6 (ribosomal protein lateral stalk subunit P0 pseudogene 6)
- RPS20 (ribosomal protein S20)
- RPSA (ribosomal protein SA)
- RPSA2 (ribosomal protein SA 2)
- RUNX1T1 (RUNX1 partner transcriptional co-repressor 1)
- RXRG (retinoid X receptor gamma)
- RYR3 (ryanodine receptor 3)
- SFRP4 (secreted frizzled related protein 4)
- SMAD1 (SMAD family member 1)
- SPRY2 (sprouty RTK signaling antagonist 2)
- STMN1 (stathmin 1)
- TCF7L2 (transcription factor 7 like 2)
- TPM2 (tropomyosin 2)
- TYK2 (tyrosine kinase 2)
- VCAM1 (vascular cell adhesion molecule 1)
- YWHAZ (tyrosine 3-monooxygenase/tryptophan 5-monooxygenase activation protein zeta)

Gene set: PMC3102668-pone.0019774.s021.xls-LR6 Vs LR5-down Regulation-Human Gene
Study: PMC3102668
